Organism: Rattus norvegicus
Source: Alliance of Genome Resources disease annotations
Evidence codes: IEA electronic annotation

Associated genes (1):
- Cdkn1b (cyclin-dependent kinase inhibitor 1B): implicated via orthology, IEA based on CDKN1B (Hsa)

Disease: multiple endocrine neoplasia type 4
A multiple endocrine neoplasia that is characterized by hyperparathyroidism and multiple endocrine tumors and that has material basis in mutations in the CDKN1B gene on chromosome 12p13 resulting in a reduction in the amount of functional p27 tumor suppressor protein which allows cells to grow and divide unchecked.
Identifier: DOID:0080137
Synonyms: MEN4; multiple endocrine neoplasia, type IV
Parent terms: is a autosomal dominant disease; is a multiple endocrine neoplasia
